Organism: Homo sapiens
Source: Enrichr library PFOCR Pathways 2023
Set type: genes read from a pathway figure of a published paper
Resource: https://pfocr.wikipathways.org/

Genes (13):
HDAC5, STAB2, RUNX2, CTNNBIP1, HDAC4, SAMD1, HDAC2, MSX2, ACVR2A, WNT7B, SAMD5, IGF2, SAMD8

Gene list: PMC7754013 F1
Study: PMC7754013
